Organism: Homo sapiens
Source: Harmonizome dataset HMDB Metabolites of Enzymes
Set type: metabolite
Association: protein-metabolite associations by manual literature curation
Measurement: association by literature curation

Genes (34):
- APOA1 (apolipoprotein A1)
- APOA4 (apolipoprotein A4)
- APOA5 (apolipoprotein A5)
- APOB (apolipoprotein B)
- APOC3 (apolipoprotein C3)
- APOE (apolipoprotein E)
- CD36 (CD36 molecule (CD36 blood group))
- CEL (carboxyl ester lipase)
- CES1 (carboxylesterase 1)
- CETP (cholesteryl ester transfer protein)
- CPT1A (carnitine palmitoyltransferase 1A)
- CPT1B (carnitine palmitoyltransferase 1B)
- CPT2 (carnitine palmitoyltransferase 2)
- DGAT1 (diacylglycerol O-acyltransferase 1)
- DGAT2 (diacylglycerol O-acyltransferase 2)
- LIPA (lipase A, lysosomal acid type)
- LIPC (lipase C, hepatic type)
- LIPE (lipase E, hormone sensitive type)
- LIPF (lipase F, gastric type)
- LIPG (lipase G, endothelial type)
- LPL (lipoprotein lipase)
- MGLL (monoglyceride lipase)
- MOGAT1 (monoacylglycerol O-acyltransferase 1)
- MOGAT2 (monoacylglycerol O-acyltransferase 2)
- MOGAT3 (monoacylglycerol O-acyltransferase 3)
- MTTP (microsomal triglyceride transfer protein)
- P4HB (prolyl 4-hydroxylase subunit beta)
- PLB1 (phospholipase B1)
- PNLIP (pancreatic lipase)
- PNLIPRP1 (pancreatic lipase related protein 1)
- PNLIPRP2 (pancreatic lipase related protein 2 (gene/pseudogene))
- PNPLA3 (patatin like domain 3, 1-acylglycerol-3-phosphate O-acyltransferase)
- PNPLA4 (patatin like domain 4, phospholipase and triacylglycerol lipase)
- SLC27A1 (solute carrier family 27 member 1)

Set: TG(18:0/22:2(13Z,16Z)/20:3n6)
Link: http://www.hmdb.ca/metabolites/HMDB45223
